Organism: Rattus norvegicus
Source: Rat Genome Database disease ontology annotations
Further genes annotated only to more specific terms: 2730
Evidence codes: ISO sequence orthology

Genes annotated directly (3):
- Tacr1 (tachykinin receptor 1): ISO PMID:35642741
- Ndufs7 (NADH:ubiquinone oxidoreductase core subunit S7): ISO PMID:35642741
- Runx3 (RUNX family transcription factor 3): ISO PMID:35642741

Disease: developmental disorder of mental health
A disease of mental health that occur during a child's developmental period between birth and age 18 resulting in retarding of the child's psychological or physical development.
Identifier: DOID:0060037
Parent terms: is a disease of mental health
Child terms with annotated genes: specific developmental disorder (2062); pervasive developmental disorder (1430)
